Organism: Candidozyma auris
Source: Gene Ontology annotations
Aspect: molecular function
Evidence codes: IEA electronic annotation

Genes annotated directly (1):
- B9J08_005018: enables, IEA

GO term: phosphopantothenoylcysteine decarboxylase activity
Catalysis of the reaction: N-[(R)-4-phosphonatopantothenoyl]-L-cysteinate + H+ = CO2 + pantetheine 4'-phosphate.
Identifier: GO:0004633
Parent terms: is a carboxy-lyase activity
